Gene set: Kindler syndrome
Species: Homo sapiens
Database: Enrichr library Jensen DISEASES
Set type: genes associated with a disease
Resource: http://diseases.jensenlab.org/

Genes (9):
FERMT2, PLEK, NAT9, EXPH5, MSN, COL7A1, RDX, FERMT3, FERMT1
